# high-affinity copper ion transmembrane transporter activity

Organism: Arabidopsis thaliana
Source: Gene Ontology annotations
Aspect: molecular function
Evidence codes: IGI genetic interaction

Enables the transfer of a copper ions (Cu2+) from one side of a membrane to the other. In high-affinity transport the transporter is able to bind the solute even if it is only present at very low concentrations.

Genes annotated directly (1):
- COPT2 (copper transporter 2): enables, IGI with SGD:S000004403, SGD:S000006328 PMID:12650623

Identifier: GO:0015089
Synonyms: high affinity copper ion transmembrane transporter activity; high affinity copper transporter activity
Parent terms: is a copper ion transmembrane transporter activity
